microRNA set: Laryngeal Neoplasms
Species: Homo sapiens
Database: miEAA, MNDR precursor

microRNAs (500):
hsa-let-7a-1, hsa-let-7a-2, hsa-let-7a-3, hsa-let-7e, hsa-let-7f-1, hsa-let-7f-2, hsa-let-7g, hsa-let-7i, hsa-mir-100, hsa-mir-101-1, hsa-mir-101-2, hsa-mir-103a-1, hsa-mir-103a-2, hsa-mir-103b-1, hsa-mir-103b-2, hsa-mir-105-1, hsa-mir-105-2, hsa-mir-106a, hsa-mir-107, hsa-mir-10a, hsa-mir-10b, hsa-mir-1179, hsa-mir-1181, hsa-mir-1183, hsa-mir-1184-1,
hsa-mir-1202, hsa-mir-1207, hsa-mir-122, hsa-mir-1224, hsa-mir-1227, hsa-mir-1228, hsa-mir-1229, hsa-mir-1231, hsa-mir-1233-1, hsa-mir-1233-2, hsa-mir-1234, hsa-mir-124-1, hsa-mir-124-2, hsa-mir-124-3, hsa-mir-1245a, hsa-mir-1245b, hsa-mir-1246, hsa-mir-1249, hsa-mir-1256, hsa-mir-1258, hsa-mir-125a, hsa-mir-126, hsa-mir-1260a, hsa-mir-1266, hsa-mir-127,
hsa-mir-1271, hsa-mir-1273c, hsa-mir-1275, hsa-mir-128-1, hsa-mir-128-2, hsa-mir-1285-1, hsa-mir-1285-2, hsa-mir-1286, hsa-mir-129-1, hsa-mir-129-2, hsa-mir-1290, hsa-mir-1293, hsa-mir-1296, hsa-mir-1297, hsa-mir-1299, hsa-mir-1301, hsa-mir-1302-1, hsa-mir-1302-2, hsa-mir-1302-3, hsa-mir-1302-4, hsa-mir-1302-5, hsa-mir-1302-6, hsa-mir-1302-7, hsa-mir-1302-8, hsa-mir-1303,
hsa-mir-1305, hsa-mir-130a, hsa-mir-130b, hsa-mir-132, hsa-mir-1322, hsa-mir-1323, hsa-mir-134, hsa-mir-135a-1, hsa-mir-135a-2, hsa-mir-135b, hsa-mir-136, hsa-mir-137, hsa-mir-138-1, hsa-mir-138-2, hsa-mir-139, hsa-mir-140, hsa-mir-141, hsa-mir-142, hsa-mir-143, hsa-mir-1469, hsa-mir-146a, hsa-mir-146b, hsa-mir-1471, hsa-mir-147a, hsa-mir-147b,
hsa-mir-148a, hsa-mir-148b, hsa-mir-149, hsa-mir-150, hsa-mir-151a, hsa-mir-151b, hsa-mir-152, hsa-mir-153-1, hsa-mir-153-2, hsa-mir-154, hsa-mir-15a, hsa-mir-15b, hsa-mir-17, hsa-mir-181a-1, hsa-mir-181a-2, hsa-mir-181b-1, hsa-mir-181b-2, hsa-mir-181c, hsa-mir-181d, hsa-mir-182, hsa-mir-1827, hsa-mir-183, hsa-mir-184, hsa-mir-185, hsa-mir-186,
hsa-mir-187, hsa-mir-188, hsa-mir-18a, hsa-mir-18b, hsa-mir-1909, hsa-mir-190a, hsa-mir-190b, hsa-mir-191, hsa-mir-1915, hsa-mir-192, hsa-mir-193a, hsa-mir-193b, hsa-mir-194-1, hsa-mir-194-2, hsa-mir-195, hsa-mir-196a-1, hsa-mir-196a-2, hsa-mir-196b, hsa-mir-197, hsa-mir-1972-1, hsa-mir-198, hsa-mir-199a-1, hsa-mir-199a-2, hsa-mir-199b, hsa-mir-19a,
hsa-mir-19b-1, hsa-mir-19b-2, hsa-mir-200a, hsa-mir-200b, hsa-mir-202, hsa-mir-203a, hsa-mir-204, hsa-mir-208a, hsa-mir-208b, hsa-mir-20a, hsa-mir-210, hsa-mir-211, hsa-mir-2110, hsa-mir-212, hsa-mir-214, hsa-mir-215, hsa-mir-216a, hsa-mir-216b, hsa-mir-218-1, hsa-mir-218-2, hsa-mir-22, hsa-mir-221, hsa-mir-222, hsa-mir-223, hsa-mir-224,
hsa-mir-2355, hsa-mir-23b, hsa-mir-25, hsa-mir-26a-1, hsa-mir-26a-2, hsa-mir-26b, hsa-mir-27a, hsa-mir-27b, hsa-mir-28, hsa-mir-2861, hsa-mir-296, hsa-mir-297, hsa-mir-298, hsa-mir-299, hsa-mir-29a, hsa-mir-29b-1, hsa-mir-29b-2, hsa-mir-29c, hsa-mir-300, hsa-mir-301a, hsa-mir-301b, hsa-mir-302a, hsa-mir-302b, hsa-mir-302c, hsa-mir-302d,
hsa-mir-302e, hsa-mir-302f, hsa-mir-30a, hsa-mir-30b, hsa-mir-30c-1, hsa-mir-30c-2, hsa-mir-30d, hsa-mir-30e, hsa-mir-3130-1, hsa-mir-3130-2, hsa-mir-3148, hsa-mir-3151, hsa-mir-3163, hsa-mir-3179-1, hsa-mir-3179-2, hsa-mir-3179-3, hsa-mir-3186, hsa-mir-3196, hsa-mir-32, hsa-mir-320a, hsa-mir-320b-1, hsa-mir-320b-2, hsa-mir-320c-1, hsa-mir-320c-2, hsa-mir-320d-1,
hsa-mir-320d-2, hsa-mir-320e, hsa-mir-323a, hsa-mir-323b, hsa-mir-324, hsa-mir-325, hsa-mir-326, hsa-mir-328, hsa-mir-329-1, hsa-mir-329-2, hsa-mir-330, hsa-mir-331, hsa-mir-335, hsa-mir-337, hsa-mir-338, hsa-mir-339, hsa-mir-33a, hsa-mir-33b, hsa-mir-340, hsa-mir-342, hsa-mir-345, hsa-mir-346, hsa-mir-34b, hsa-mir-34c, hsa-mir-361,
hsa-mir-362, hsa-mir-363, hsa-mir-365a, hsa-mir-365b, hsa-mir-367, hsa-mir-369, hsa-mir-370, hsa-mir-371a, hsa-mir-372, hsa-mir-373, hsa-mir-374a, hsa-mir-374b, hsa-mir-376a-1, hsa-mir-376a-2, hsa-mir-376b, hsa-mir-376c, hsa-mir-377, hsa-mir-378b, hsa-mir-378c, hsa-mir-378d-1, hsa-mir-378d-2, hsa-mir-378e, hsa-mir-378f, hsa-mir-378g, hsa-mir-378h,
hsa-mir-378i, hsa-mir-379, hsa-mir-381, hsa-mir-382, hsa-mir-383, hsa-mir-3940, hsa-mir-409, hsa-mir-410, hsa-mir-411, hsa-mir-421, hsa-mir-423, hsa-mir-424, hsa-mir-425, hsa-mir-4257, hsa-mir-429, hsa-mir-4306, hsa-mir-431, hsa-mir-432, hsa-mir-433, hsa-mir-448, hsa-mir-449a, hsa-mir-449b, hsa-mir-449c, hsa-mir-450a-1, hsa-mir-450a-2,
hsa-mir-450b, hsa-mir-451a, hsa-mir-451b, hsa-mir-452, hsa-mir-454, hsa-mir-455, hsa-mir-483, hsa-mir-484, hsa-mir-485, hsa-mir-486-1, hsa-mir-487b, hsa-mir-488, hsa-mir-489, hsa-mir-490, hsa-mir-491, hsa-mir-492, hsa-mir-493, hsa-mir-494, hsa-mir-495, hsa-mir-497, hsa-mir-498, hsa-mir-499a, hsa-mir-499b, hsa-mir-500a, hsa-mir-500b,
hsa-mir-501, hsa-mir-502, hsa-mir-503, hsa-mir-504, hsa-mir-505, hsa-mir-506, hsa-mir-507, hsa-mir-508, hsa-mir-509-1, hsa-mir-509-2, hsa-mir-509-3, hsa-mir-510, hsa-mir-512-1, hsa-mir-512-2, hsa-mir-513a-1, hsa-mir-513a-2, hsa-mir-513b, hsa-mir-513c, hsa-mir-514a-1, hsa-mir-514a-2, hsa-mir-514a-3, hsa-mir-515-1, hsa-mir-515-2, hsa-mir-516a-1, hsa-mir-516a-2,
hsa-mir-516b-1, hsa-mir-516b-2, hsa-mir-517a, hsa-mir-517c, hsa-mir-518a-1, hsa-mir-518a-2, hsa-mir-518b, hsa-mir-518c, hsa-mir-518e, hsa-mir-518f, hsa-mir-519a-1, hsa-mir-519a-2, hsa-mir-519b, hsa-mir-519c, hsa-mir-519d, hsa-mir-519e, hsa-mir-520a, hsa-mir-520b, hsa-mir-520c, hsa-mir-520d, hsa-mir-520e, hsa-mir-520f, hsa-mir-520g, hsa-mir-520h, hsa-mir-521-1,
hsa-mir-521-2, hsa-mir-522, hsa-mir-523, hsa-mir-524, hsa-mir-525, hsa-mir-526a-1, hsa-mir-526a-2, hsa-mir-526b, hsa-mir-527, hsa-mir-532, hsa-mir-539, hsa-mir-542, hsa-mir-544a, hsa-mir-544b, hsa-mir-548a-1, hsa-mir-548a-2, hsa-mir-548a-3, hsa-mir-548b, hsa-mir-548c, hsa-mir-548d-1, hsa-mir-548d-2, hsa-mir-550a-1, hsa-mir-550a-2, hsa-mir-550a-3, hsa-mir-550b-1,
hsa-mir-550b-2, hsa-mir-551a, hsa-mir-552, hsa-mir-557, hsa-mir-561, hsa-mir-564, hsa-mir-567, hsa-mir-569, hsa-mir-570, hsa-mir-571, hsa-mir-572, hsa-mir-574, hsa-mir-575, hsa-mir-577, hsa-mir-583, hsa-mir-584, hsa-mir-590, hsa-mir-591, hsa-mir-592, hsa-mir-593, hsa-mir-595, hsa-mir-596, hsa-mir-598, hsa-mir-599, hsa-mir-601,
hsa-mir-602, hsa-mir-603, hsa-mir-605, hsa-mir-608, hsa-mir-610, hsa-mir-612, hsa-mir-614, hsa-mir-615, hsa-mir-616, hsa-mir-617, hsa-mir-621, hsa-mir-622, hsa-mir-624, hsa-mir-625, hsa-mir-628, hsa-mir-629, hsa-mir-630, hsa-mir-633, hsa-mir-636, hsa-mir-637, hsa-mir-638, hsa-mir-640, hsa-mir-642a, hsa-mir-642b, hsa-mir-646,
hsa-mir-647, hsa-mir-648, hsa-mir-650, hsa-mir-652, hsa-mir-655, hsa-mir-658, hsa-mir-659, hsa-mir-660, hsa-mir-661, hsa-mir-663a, hsa-mir-663b, hsa-mir-664a, hsa-mir-668, hsa-mir-671, hsa-mir-675, hsa-mir-7-1, hsa-mir-7-2, hsa-mir-7-3, hsa-mir-708, hsa-mir-711, hsa-mir-718, hsa-mir-744, hsa-mir-758, hsa-mir-760, hsa-mir-765,
hsa-mir-766, hsa-mir-767, hsa-mir-873, hsa-mir-874, hsa-mir-885, hsa-mir-9-1, hsa-mir-9-2, hsa-mir-9-3, hsa-mir-922, hsa-mir-92a-1, hsa-mir-92a-2, hsa-mir-92b, hsa-mir-93, hsa-mir-933, hsa-mir-938, hsa-mir-941-1, hsa-mir-941-3, hsa-mir-941-4, hsa-mir-942, hsa-mir-944, hsa-mir-95, hsa-mir-96, hsa-mir-98, hsa-mir-99a, hsa-mir-99b
